IKZF3 (IKAROS family zinc finger 3)
Homo sapiens, RegNetwork

Targets (9):
BCL2L1, CHD3, HRAS, IKZF1, IKZF3, IKZF4, IKZF5, RBBP8, UBE2I
